# TOPORS (TOP1 binding arginine/serine rich protein, E3 ubiquitin ligase)

Organism: Homo sapiens
Source: ChEA3 tissue library, upper GI
Content: genes co-expressed with the factor in samples of this tissue

Co-expressed genes (300):
N4BP2L1, AC079834.1, CFAP418, PIP4P1, ZNF180, JHY, RP11-389O22.4, RPL5P6, RP11-641C17.2, PRADC1, RPL21P123, MEGF10, RPS3AP42, NPAT, ACOX2, SEC61A2, CELA3B, RP11-474D14.2, TATDN1, RANBP6, CREB3L4, CCDC152, PHKG1, CALHM1, AFM,
CUL7, RP11-56H16.1, CD300A, ELOCP3, AC090960.1, LIG3, TRIM34, KGD4, MED7, RP11-347H15.5, ITM2B, GDPD1, RP11-536C10.1, AB019441.29, TET1, GTF2A1, CTC-260F20.3, RGS2, CTD-2213F21.1, RLBP1, SHOC1, MTND1P8, ZCCHC17, ST13P21, ARMC12,
RPS9, ADRA2C, BTK, RPS23, THNSL1, SLC25A33, DNM1P34, AC090286.2, IMMP1LP1, AMD1P3, SYCP3, PRELID3A, OR7E104P, HNRNPA3P11, TRA2A, UBA52, RPL31, CYP20A1, RP11-254B13.4, TMEM132C, MOB3B, CDKN1C, RPL12P26, CD37, SLC22A8,
MTND5P29, RPL23P10, MTCYBP19, SMCO3, PIGM, RPL41, GPAT2, GPX7, PPP1R2P4, CXADRP3, CTD-2194F4.2, ERICH5, MUSK, WI2-89927D4.1, RP11-473O4.1, CTD-2369P2.10, MRPS30, OR7E154P, LCE2B, MRGPRF, NPAP1P2, MAF, RPS26P13, LYSET, SAT1,
ELOA3BP, C3AR1, LSM6, CFL1P5, RPL35P2, CCNB2P1, PMF1, HES1, GLB1, CYP7A1, MTCO2P2, METTL27, NCF4, HIP1, CTD-2036J7.1, ST3GAL6, ZNF689, HSFX2, RPL35, MRPL53P1, CAV3, RPS13, RP11-196I18.3, SLC43A1, RPL21P107,
SMARCE1P6, RP11-632K20.7, RP11-343B5.1, NEURL3, C19orf18, B9D1, FAM114A1, C2orf68, RP11-50D9.1, RPL12P31, LAMTOR4, AC097713.5, RTP4, FAM197Y7, TCL1B, RSL24D1P8, SALL4P5, TVP23A, AIF1, RP3-341D10.1, MS4A6E, RP11-147K6.1, KCNK13, RP3-406A7.3, C9,
GCSH, RBM12B, HIGD2A, RPS10P16, SLC29A2, AC107983.4, KCNH8, RPL3P3, FAM197Y3, EBI3, LIX1L, RUBCNL, COQ5, MORF4, SERPINA4, RBM10, RPS26, MST1P2, FTLP2, TXNDC16, RPL30P7, FKBP15, AF228730.13, GOLGA8T, TCP1P1,
PKD1L2, TMX1, RP11-627K11.1, CHI3L2, RPS12P23, NR2F2, MTCO1P28, RNASEH2A, TRPC5, UQCC2, RHOQP1, GADD45GIP1, RPL21P1, CYP2C19, SOX5P1, MAFB, RPS15, TPT1P10, MS4A7, BMPER, UBBP5, MED9, FOXP2, BID, CTD-2396E7.7,
NDUFAF7, MPZ, DCANP1, UBXN7, TECRL, RPL21P126, MDK, AC027612.3, RPS2P4, RPS19, ZNF603P, TOMM22, GAL3ST1, RAB28, RP11-501M7.1, JAML, RPS7P12, CDC42EP5, PTPDC1, MAMSTR, RP11-56B16.2, TRIM22, FCGRT, RPS14, DCDC2,
GEMIN7, HAPLN4, RAD51AP2, RP5-859M6.1, C11orf24, EFNA5, SASS6, TIPE2, LRP1B, RP11-1277A3.2, AP000797.2, RPS12P27, AC009091.1, C16orf89, MYCN, RP11-390M11.1, ZNF711, SMAD6, DYNLT2, RPL23, SNRPE, SRMS, SPINK1, OSBPL9, RPH3AL,
RGS1, RP4-740C4.5, KAAG1, OGFOD3, H2AC6, KLF2P1, L1TD1, RP11-686D22.3, ZNF225, MNDA, BDH2, UNGP1, LRRFIP1P1, LAMA1, SUMO3, RPL9P8, RPL37A, RP11-118B18.3, COG5, TMEM98, PABPC3, MITD1, SCTR, RPS29, SLC66A3,
RPS28, RPL3P4, AC091492.2, CLDND2, AAMDC, RBM34, RPL7P6, RBBP6, AC005281.1, CEBPB, TMEM64, SNX22, DDX24, DNAH10OS, SNAPC3, RPS3AP26, DDX11L9, NISCH, HMG20A, RP3-486D24.1, RFPL3S, BAZ1A, SSBP2, CTD-2086L14.1, DZIP1L
